calcium channel activity (GO:0005262)
Caenorhabditis elegans, WormEnrichr library GO Molecular Function 2018

Set type: genes annotated to a Gene Ontology molecular function

Genes (22):
cca-1, clhm-1, cup-5, egl-19, lov-1, mcu-1, ncx-4, ncx-5, ocr-1, ocr-2, ocr-3, ocr-4, orai-1, osm-9, pkd-2, spe-41, stg-1, stg-2, trp-1, trp-2, unc-2, unc-36
